GO term: acyl-CoA desaturase activity
Species: Sus scrofa
Database: Gene Ontology annotations
Description: Catalysis of the reaction: acyl-CoA + reduced acceptor + O2 = desaturated-acyl-CoA + acceptor + 2 H2O.
Identifier: GO:0016215
Parent terms: is a oxidoreductase activity, acting on paired donors, with oxidation of a pair of donors resulting in the reduction of molecular oxygen to two molecules of water
Child terms with annotated genes: stearoyl-CoA 9-desaturase activity (2); acyl-CoA 6-desaturase activity (1); palmitoyl-CoA 9-desaturase activity (1); acyl-CoA (8-3)-desaturase activity (1)
Aspect: molecular function
Evidence codes: IEA electronic annotation

Genes annotated directly (2):
- FADS2 (fatty acid desaturase 2): enables, IEA
- SCD5 (stearoyl-CoA desaturase 5): enables, IEA

Further genes annotated to more specific terms (2):
- FADS1 (fatty acid desaturase 1)
- SCD (stearoyl-CoA desaturase)
